calcium import into the mitochondrion
Danio rerio, Gene Ontology annotations

A process in which a calcium ion (Ca2+) is transported from the cytosol into the mitochondrial matrix.

Identifier: GO:0036444
Synonyms: calcium ion transmembrane import into mitochondrion; mitochondrial calcium uptake
Parent terms: is a mitochondrial calcium ion transmembrane transport
Aspect: biological process
Evidence codes: IBA biological aspect of ancestor; IDA direct assay; IEA electronic annotation; IMP mutant phenotype; IPI physical interaction; ISS sequence or structural similarity

Genes annotated directly (9):
- bcl2l16 (BCL2 like 16): acts upstream of or within, IMP PMID:23942336; IPI with vdac1 PMID:23942336
- mcu (mitochondrial calcium uniporter): acts upstream of or within, IDA PMID:29995857; IMP PMID:32994451; IMP PMID:33424641 | involved in, ISS; IBA
- mcur1 (mitochondrial calcium uniporter regulator 1): involved in, IBA
- micu1 (mitochondrial calcium uptake 1): involved in, IBA; IEA
- micu2 (mitochondrial calcium uptake 2): involved in, IBA; IEA
- micu3a (mitochondrial calcium uptake 3a): involved in, IEA
- micu3b (mitochondrial calcium uptake 3b): involved in, IEA
- smdt1a (single-pass membrane protein with aspartate-rich tail 1a): involved in, IEA
- smdt1b (single-pass membrane protein with aspartate-rich tail 1b): involved in, IEA; IBA
